# Sympathetic Nervous System

Organism: Homo sapiens
Source: miEAA, miRWalk Organs mature

microRNAs (5):
- hsa-miR-34a-5p
- hsa-miR-184
- hsa-miR-19a-3p
- hsa-miR-18a-5p
- hsa-miR-152-3p
